# nuclear membrane reassembly

Organism: Schizosaccharomyces pombe
Source: Gene Ontology annotations
Aspect: biological process
Evidence codes: IBA biological aspect of ancestor

The reformation of the nuclear membranes following their breakdown in the context of a normal process.

Genes annotated directly (3):
- vps20 (ESCRT-III subunit protein VPS20): involved in, IBA
- vps32 (ESCRT-III subunit protein Vps32): involved in, IBA
- vps60 (sorting protein Vps60): involved in, IBA

Further genes annotated to more specific terms (6):
- cmp7 (ESCRT III complex subunit)
- vps4 (AAA family ATPase Vps4)
- lem2 (LEM domain nuclear inner membrane protein Heh1/Lem2)
- did2 (ESCRT III complex subunit Did2)
- vps24 (ESCRT-III subunit protein VPS24)
- did4 (ESCRT-III subunit protein DID4)

Identifier: GO:0031468
Parent terms: is a membrane assembly; is a nuclear membrane organization
Child terms with annotated genes: mitotic nuclear membrane reassembly (8)
